Organism: Homo sapiens
Source: miEAA, SM2miR mature

microRNAs (3):
- hsa-miR-21-5p
- hsa-miR-16-5p
- hsa-miR-146a-5p

microRNA set: Nicotine
